abnormal neuropore morphology
Mus musculus (genes given as human orthologs), Harmonizome dataset MPO Gene-Phenotype Associations

any structural anomaly of either the anterior or posterior temporary opening leading from the central canal of the embryonic neural tube to the exterior; the anterior and posterior neuropores connect the lumen of the neural tube with the amniotic cavity (Mammalian Phenotype Ontology, MP_0012542)

Link: http://www.informatics.jax.org/searches/Phat.cgi?id=MP:0012542
Set type: phenotype
Association: gene-phenotype associations from phenotyping studies of knockout mice
Measurement: association by various assays depending on phenotype

Genes (64):
- KDM2B (lysine demethylase 2B)
- AXIN1 (axin 1)
- FOLR1 (folate receptor alpha)
- KAT2A (lysine acetyltransferase 2A)
- GATAD2A (GATA zinc finger domain containing 2A)
- PLXNB2 (plexin B2)
- RPL38 (ribosomal protein L38)
- ADNP (activity dependent neuroprotector homeobox)
- HES1 (hes family bHLH transcription factor 1)
- RERE (arginine-glutamic acid dipeptide repeats)
- RGMA (repulsive guidance molecule BMP co-receptor a)
- MTTP (microsomal triglyceride transfer protein)
- FLRT3 (fibronectin leucine rich transmembrane protein 3)
- GCM2 (GCM transcription factor 2)
- ELP1 (elongator acetyltransferase complex subunit 1)
- PIP5K1C (phosphatidylinositol-4-phosphate 5-kinase type 1 gamma)
- FZD3 (frizzled class receptor 3)
- LAMA5 (laminin subunit alpha 5)
- HUS1 (HUS1 checkpoint clamp component)
- IFT57 (intraflagellar transport 57)
- NR6A1 (nuclear receptor subfamily 6 group A member 1)
- ZIC2 (Zic family zinc finger 2)
- TRIM71 (tripartite motif containing 71)
- TSC2 (TSC complex subunit 2)
- RAB23 (RAB23, member RAS oncogene family)
- LUZP1 (leucine zipper protein 1)
- PTCH1 (patched 1)
- FDFT1 (farnesyl-diphosphate farnesyltransferase 1)
- EFNA5 (ephrin A5)
- OVOL2 (ovo like zinc finger 2)
- NOG (noggin)
- MSGN1 (mesogenin 1)
- DNMT3B (DNA methyltransferase 3 beta)
- MGAT1 (alpha-1,3-mannosyl-glycoprotein 2-beta-N-acetylglucosaminyltransferase)
- PDGFRA (platelet derived growth factor receptor alpha)
- SMAD5 (SMAD family member 5)
- PAX3 (paired box 3)
- CCDC160 (coiled-coil domain containing 160)
- POR (cytochrome p450 oxidoreductase)
- TULP3 (TUB like protein 3)
- JARID2 (jumonji and AT-rich interaction domain containing 2)
- ARHGAP35 (Rho GTPase activating protein 35)
- LMO4 (LIM domain only 4)
- TMEM67 (transmembrane protein 67)
- GRHL2 (grainyhead like transcription factor 2)
- CSK (C-terminal Src kinase)
- PAX2 (paired box 2)
- VCL (vinculin)
- AMT (aminomethyltransferase)
- UNC5B (unc-5 netrin receptor B)
- YBX1 (Y-box binding protein 1)
- ALDH1A2 (aldehyde dehydrogenase 1 family member A2)
- PATZ1 (POZ/BTB and AT hook containing zinc finger 1)
- CREBBP (CREB binding lysine acetyltransferase)
- SP8 (Sp8 transcription factor)
- CSNK2A1 (casein kinase 2 alpha 1)
- CALR (calreticulin)
- BMP2 (bone morphogenetic protein 2)
- TXN2 (thioredoxin 2)
- RTEL1 (regulator of telomere elongation helicase 1)
- TFAP2A (transcription factor AP-2 alpha)
- GLI3 (GLI family zinc finger 3)
- CELSR1 (cadherin EGF LAG seven-pass G-type receptor 1)
- MKS1 (MKS transition zone complex subunit 1)
